Transcription factor: SOX6 (SRY-box transcription factor 6)
Species: Homo sapiens
Database: TFLink, small-scale evidence

Targets (6):
- CDK4 (cyclin dependent kinase 4): chromatin immunoprecipitation assay, inferred by curator [ReMap, TRRUST]; PMID 21084391, 29087512, 29126285
- CCNA2 (cyclin A2): chromatin immunoprecipitation assay, inferred by curator [ReMap, TRRUST]; PMID 21084391, 29087512, 29126285
- CCND1 (cyclin D1): inferred by curator [TRRUST]; PMID 21084391, 29087512
- CTNNB1 (catenin beta 1): chromatin immunoprecipitation assay, inferred by curator [GTRD, TRRUST]; PMID 21084391, 29087512, 27924024
- TP53 (tumor protein p53): chromatin immunoprecipitation assay, inferred by curator [ReMap, TRRUST]; PMID 21084391, 29087512, 29126285
- CDKN1A (cyclin dependent kinase inhibitor 1A): inferred by curator [TRRUST]; PMID 21084391, 29087512
